Organism: Homo sapiens
Source: ChEA3 tissue library, other lower GI
Content: genes co-expressed with the factor in samples of this tissue

Co-expressed genes (300):
AHCYL1, BCL2L15, MARVELD3, MROH7, DAPK2, SH3RF2, AGR3, CCL28, GCNT2, PLEKHS1, SGK3, CASZ1, TGFA, BDH1, CYP4V2, MAP7, CHST5, MS4A8, TPMT, CHMP4C, CNDP1, BPNT1, BARX2, SHMT1, BEST4,
MT-ND2, CHST6, TAOK3, PTK6, CYP3A5, RASSF6, MYH15, CHN2, HAGH, RP11-1060J15.5, BAIAP2L1, TRIM36, PTGR1, GBA3, LIPH, RBM47, VSIG10, LRRFIP1, GALNT6, SLAMF6P1, AKR7L, EZR, MTATP6P1, CYP2C58P, ATP1B1,
TMC5, SLC5A9, CALML4, PAFAH2, TTC22, ARHGEF35, GLOD5, CIMAP2, PGPEP1, KRT2, USP43, MOGAT3, IL6R, SHTN1, RNF125, CES3, RUNDC1, SH2D3A, AP1S3, TRIM10, SLC51B, GPR35, SLC25A37, ME2, AC098614.1,
CCL15, CAPN13, RAB3IP, MYO6, MARVELD2, FAM3B, SPIB, IDNK, LRRC75B, SGK2, RASSF7, RAB11FIP1, GGT6, ABCC13, GSDMB, MYRFL, CTSE, SLC5A1, MSMB, HDHD3, FABP3P2, OIT3, RP11-532L16.1, ANKLE2, TMEM236,
UBE2FP1, CNKSR1, RP11-640A1.4, RP11-124D2.7, SPACA4, SLC31A2, FMO5, TBC1D30, AKR1C3, SDR42E1, AGPAT2, SIGLEC12, RBP3, ANKRD18A, CYP2C9, KRT222, SERINC2, ADH6, KCNK10, AC098614.2, KCNJ3, MT-CYB, MPC2, CDS1, CDKN2B,
CHD7, CMBL, GCLM, BCL2L14, TMPRSS15, P2RY2, ADTRP, SLC26A3, DQX1, NAT2, ENTPD5, ABHD18, PRRG4, GCNA, SLC35G1, PBLD, FAABTP, HEBP2, GOSR1, HCN4, MAGI1, PSD4, CFAP251, WWC1, HTR4,
PAQR8, IYD, FADS6, DYNC2I1, CYP2C18, ANKRD9, NR1I2, SLC52A1, EPB41L4B, PRRG3, CA13, SACK1F, MYO5BP3, TSLIG3C, HMGB3P24, TMPRSS3, MTARC2, FUT2, METTL21A, HACL1, AK7, CYP2C19, ZNF488, PEX26, CDC50B,
LRAT, ELL3, TEC, GGNBP2, NEK5, SMPD3, LINC03042, CEACAM18, RP11-66C24.1, CTD-2651B20.4, SLC5A4, MEP1B, LLGL2, MFSD2A, ITSN2, CCDC88C, FAAH, KRT19, HSD17B11, CPNE6, MS4A10, RP11-386I14.2, NANOG, HIP1R, DEPDC7,
NAAA, RP11-203M5.6, KRT72, IGSF23, PALS1, FFAR4, RP4-798A17.5, SYAP1, HSD17B2, TJP3, KCNJ5, CFAP65, ARL4A, PLA2G12B, CYP2J2, LSMEM1, GSTM2P1, DRC1, MAB21L4, SIRT7, SLC15A1, CES2, TNFRSF11A, LARP1B, SULT4A1,
UNC93B7, GNAT3, TMC4, SLC29A2, SLC30A10, BLNK, KLF5, RASEF, LRRC66, MTND4P20, SRP19, ZCCHC2, COX6B2, MAST4, RAB11FIP4, TMEM156, RAB17, RP11-448K10.1, FOLH1, TSPAN8, RDH5, MST1R, SMIM24, RP1-127L4.10, LIN52,
ABCG8, EMB, SCIN, DUSP28, TMEM184A, RP11-569G9.7, TRIM72, SLC46A1, KDM2B, CFAP221, MTND4P19, SLC2A9, PANK1, MYO5B, EVPLL, CENATAC, SLC67A2, PPP1R14C, AC098828.3, FABP1, UBTFL9, PRSS16, RSPH3, ZMYND8, TIGD3,
ANKRD12, ABCG5, LUZP6, CDCP1, CEACAM1, POU2AF1, NAT8B, MYO1A, MRO, TRPV1, FHAD1, ACKR4, AQP7, SVIP, APOBEC1, TMEM253, NHERF4, EPHA1, PRR15, AC069542.1, PDE10A, NUGGC, GTF2IRD2, SPIRE2, ARHGAP18

Transcription factor: NR6A1 (nuclear receptor subfamily 6 group A member 1)
